Structure: prothoracic tarsal segment
Species: Drosophila melanogaster
Database: Alliance of Genome Resources curated wild-type expression
Description: Tarsal segment of the adult prothoracic leg.
Identifier: FBbt:00004668
Parent terms: is a tarsal segment; part of prothoracic tarsus
Child terms with annotated genes: prothoracic tarsal bristle (5); prothoracic metatarsus (7); prothoracic tarsal segment 2 (10); prothoracic tarsal segment 3 (9); prothoracic tarsal segment 4 (16); prothoracic tarsal segment 5 (30); prothoracic leg tarsal taste bristle (5)

Genes expressed here (6):
- CheA29a (Chemosensory protein A 29a): (adult stage, RNA in situ) PMID:11904775
- CheB42a (Chemosensory protein B 42a): (adult stage, RNA in situ) PMID:11904775
- dsx (doublesex): (adult stage, in situ reporter) PMID:24991959
- fru (fruitless): (pupal stage P7, in situ reporter) PMID:20040498; (pharate adult stage P12, in situ reporter) PMID:20040498; 16 more
- Ir76b (Ionotropic receptor 76b): (adult stage, in situ reporter)
- Ir7a (Ionotropic receptor 7a): (adult stage, in situ reporter) PMID:30726729

Further genes annotated to more specific terms (41):
Poxn Ir52d Gr36a Gr28b Gr43a Gr22d shg Gr22c Gr89a Ir94h Gr64f Gr61a Gr64e Gr93b Gr22b Gr64c Ir62a Gr8a Ir47a Gr5a Obp57e Gr59d Gr32a stan Scr
ap Gr59a Ir20a Ir52c Ir56d Ir52a Obp57d Gr39b Gr28a Gr39a Ir56b Gr66a Desi Gr58c Gr98d Gr33a
